Set: RNA polymerase II (RNAPII)
Species: Homo sapiens
Database: Harmonizome dataset CORUM Protein Complexes
Link: http://mips.helmholtz-muenchen.de/genre/proj/corum/complexdetails.html?id=2685
Set type: protein complex
Association: protein-protein complex associations from curated complexes
Measurement: association by literature curation

Genes (17):
- CTDP1 (CTD phosphatase 1)
- GTF2B (general transcription factor IIB)
- GTF2F1 (general transcription factor IIF subunit 1)
- GTF2F2 (general transcription factor IIF subunit 2)
- POLR2A (RNA polymerase II subunit A)
- POLR2B (RNA polymerase II subunit B)
- POLR2C (RNA polymerase II subunit C)
- POLR2D (RNA polymerase II subunit D)
- POLR2E (RNA polymerase II, I and III subunit E)
- POLR2F (RNA polymerase II, I and III subunit F)
- POLR2G (RNA polymerase II subunit G)
- POLR2H (RNA polymerase II, I and III subunit H)
- POLR2I (RNA polymerase II subunit I)
- POLR2J (RNA polymerase II subunit J)
- POLR2K (RNA polymerase II, I and III subunit K)
- POLR2L (RNA polymerase II, I and III subunit L)
- RPAP1 (RNA polymerase II associated protein 1)
